# Tremor, Neonatal

Organism: Homo sapiens
Source: Harmonizome dataset DisGeNET Gene-Phenotype Associations
Set type: phenotype
Association: gene-phenotype associations curated from genetic association studies
Measurement: genetic association by data aggregation from genome-wide association and other genetic association studies

Genes (9):
- HTR1A (5-hydroxytryptamine receptor 1A)
- ACHE (acetylcholinesterase (Yt blood group))
- TRH (thyrotropin releasing hormone)
- CHRM4 (cholinergic receptor muscarinic 4)
- ADRB2 (adrenoceptor beta 2)
- SCN8A (sodium voltage-gated channel alpha subunit 8)
- ATP7A (ATPase copper transporting alpha)
- CYP2D6 (cytochrome P450 family 2 subfamily D member 6 (gene/pseudogene))
- ADORA2A (adenosine A2a receptor)

Link: https://www.disgenet.org/browser/0/1/0/C0235843
